# REACTOME_P53_DEPENDENT_G1_DNA_DAMAGE_RESPONSE

Organism: Mus musculus
Source: MSigDB 2026.2.Mm, Reactome pathways

p53-Dependent G1 DNA Damage Response

Members (51):
Psmc4, Psmc2, Psma6, Uba52, Uba52rt, Psmd11, Psmd7, Zfp385a, Psmc3, Psmb7, Psma7, Psmd13, Psmc5, Psmb5, Psma3, Psmb4, Psmc6, Psmc1, Phf20, Psma2, Psmd3, Psmd6, Cop1, Rps27a, Ubb,
Psmd12, Mdm4, Cdkn1b, Ubc, Psmd14, Psma5, Mdm2, Trp53, Chek2, Cdkn1a, Psmb1, Psma4, Adrm1, Psmb3, Psma1, Cdk2, Ccne2, Psmd2, Psmd8, Psmb6, Psmd1, Atm, Ccna1, Ccna2, Psmb2,
Ccne1

Exact source: R-MMU-69563
